Organism: Mus musculus
Source: miEAA, miRTarBase mature

microRNAs (1):
mmu-miR-15a-5p

microRNA set: Mov10
